Parkinson's disease 23
Danio rerio, Alliance of Genome Resources disease annotations

An early-onset Parkinson disease that has material basis in homozygous or compound heterozygous mutation in the VPS13C gene on chromosome 15q22.

Identifier: DOID:0060896
Synonyms: autosomal recessive early-onset Parkinson's disease 23; autosomal recessive early-onset Parkinson disease 23; PARK23; VPS13C-related condition
Parent terms: is a autosomal recessive disease; is a early-onset Parkinson's disease
Evidence codes: IEA electronic annotation

Associated genes (2):
- vps13a (vacuolar protein sorting 13 homolog A): implicated via orthology, IEA based on VPS13 (Sce)
- vps13c (vacuolar protein sorting 13 homolog C): implicated via orthology, IEA based on VPS13 (Sce), VPS13C (Hsa)
